# NCI-H187

Organism: Homo sapiens
Source: Harmonizome dataset Klijn et al., Nat. Biotechnol., 2015 Cell Line Gene CNV Profiles
Set type: cell line
Association: gene-cell line associations by copy number variation of gene across cell lines
Measurement: copy number variation by microarray

High copy number (1642):
ROCK2, RRM2, LINC00570, NOL10, LOC650157, CEP68, ACTR2, MIR4434, RAB1A, AFTPH, MIR4261, CLCN7, RGS8, LOC284648, RGS16, RNASEL, LGALSL, LOC339807, SLC1A4, SERTAD2, LOC400958, RNF144A, GRASLND, CACNA1E, LINC00272,
RGSL1, GLUL, TEDDM1, OR52L1, ZNF648, OR56A5, OR56A3, KCNF1, SLC66A3, SLC45A3, WDFY3, ASTN1, NPL, BRINP2, PLEKHA6, KISS1, GOLT1A, ETNK2, REN, LINC00628, PPP1R15B, CCSER1, ALLC, OR56A4, RSAD2,
LOC100506457, FLJ33534, LINC00989, SLC26A9, RAB29, NUCKS1, PM20D1, SLC41A1, LOC284581, ELK4, WDFY3-AS2, TNR, E2F6, ARPC5, APOBEC4, KIAA0040, RALGPS2, PTPRVP, PTPN7, GPR37L1, ARL8A, NMNAT2, ANGPTL1, GRID2, DHX9,
PDLIM5, SOX13, MIR488, SHCBP1L, TNN, ZC3H11A, RCSD1, IER5, CFAP299, MR1, RUMY1, LINC00260, SNORA77, ATP2B4, RABGAP1L, XPR1, LAX1, ZBED6, AVPR1B, LGR6, RASSF5, PIGR, STX6, FCMR, FCAMR,
NAA11, GK2, IL24, IL20, CTSE, EIF2D, MAPKAPK2, DYRK3, RHEX, LOC100505650, IL10, IL19, MAPK10, OR52E4, FAM163A, MIR3658, LOC100128751, ARHGAP24, CLEC20A, TEX35, LINC01699, MIR4451, C1orf220, DSPP, LAMC2,
SNRPE, LINC01088, LINC00303, C1orf116, SMG7-AS1, MIR3121, YOD1, ACBD6, LHX4-AS1, PFKFB2, PAQR3, BMP2K, MIR5096, GPR161, PAPPA2, SFT2D2, MIR5705, HPGDS, SMG7, SMARCAD1, LAMC1, IKBKE-AS1, IKBKE, MIR4452, UCK2,
BMP3, HMCN1, PRKG2, HSD17B13, LIN54, MIR555, KIAA1614, FAM20B, THAP9, MPZL1, QSOX1, LHX4, FGF5, THAP9-AS1, SEC31A, C1orf21, TIPRL, NCF2, METTL13, RGL1, BMPR1B, GPA33, STYXL2, SYT2, PPP1R12B,
MIR1255B2, UBE2T, SEC16B, CD247, DCAF6, NKX6-1, TNFSF4, SLC60A1, DMP1, LINC00626, ANKRD36BP1, ATOH1, CREG1, MRPS14, ADCY10, LOC284578, FLG, PTPN13, TOR3A, DPT, CACYBP, NIBAN1, CDS1, LOC730102, IVNS1ABP,
RASAL2-AS1, FLJ23867, RC3H1, AFF1, BMPR1B-DT, LOC100505918, GS1-279B7.1, C4BPB, PBX1, SERPINC1, PCAT4, ILDR2, MPC2, SNORD47, SNORD81, SNORD80, ZBTB37, SNORD79, GAS5-AS1, MAEL, MIR557, TBX19, SNORD44, GAS5, SNORD77,
SNORD74, SNORD75, SNORD78, SNORD76, COP1, DARS2, ATP6V1C2, IBSP, MEPE, COLGALT2, HSD17B11, NUDT9, HSP90AB3P, RASAL2, PLAC8, PRDX6, C4orf36, LOC100506746, SOAT1, HSD17B7, SLC10A6, COPS4, DDR2, KLHL8, ABL2,
LMX1A, RASGEF1B, EDEM3, RNF2, HELQ, LOC100506023, SCD5, ABRAXAS1, TRMT1L, TDRD5, MRPS18C, SWT1, TOR1AIP2, ANTXR2, TSEN15, XCL1, XCL2, C4BPA, CD55, TOR1AIP1, LOC100505795, MIR4424, CDK18, PRDM8, SCARNA3,
LINC00575, TMEM150C, TNFSF18, FMO9P, ENOPH1, CEP350, ATP1B1, HPSE, GPAT3, AXDND1, MROH9, FAM13A-AS1, HERC5, PIGY, GLRX2, RO60, UCHL5, FMO3, PRRX1, LOC100127910, USO1, MRPL1, GPR52, NPHS2, HERC6,
FMO6P, SPARCL1, TADA1, CDC73, FAM13A, SHROOM3, G3BP2, CDKL2, MIR575, FASLG, SCYL3, PKD2, SUCO, FIRRM, POGK, LOC100147773, TMCO1, IKBKB, ABCG2, HNRNPD, LOC440700, HNRNPDL, NTMT2, MIR3119-1, MIR3119-2,
POLB, SPP1, ANKRD45, ACKR1, DKK4, LOC730159, COQ2, CADM3-AS1, KIRREL1-IT1, NUP54, ART3, POU2F1, KIFAP3, HERC3, NAP1L5, RNU6-33P, GPRIN3, C1orf105, VAMP4, CCDC158, OR10J1, MIR1278, MIR199A2, SLC9C2, MIR214,
DNM3OS, MIR3120, MIR548AH, MIR4450, CENPL, LINC01142, PRG4, CADM3, PPEF2, CNOT6L, METTL18, VDAC3, RCHY1, THAP6, B3GALT2, STBD1, PTGS2, NOS1AP, KCNT2, LOC100505991, DNM3, SLC20A2, DCK, SELP, PIGC,
KLHL20, RXFP4, BLZF1, CCDC181, ODAPH, ADGRL3, PPM1K, NME7, FCER1A, OR10J3, SCARB2, MIR1269A, MIR1295A, MIR1295B, SDAD1, CXCL9, CXCL10, NAAA, CXCL11, HPCAL1, LOC441025, ADAMTS3, EMBP1, SNCA, ANXA3,
STATH, SULT1B1, CSN2, LINC01094, SULT1E1, CSN1S1, HTN3, FAM47E-STBD1, TIGD2, TPR, SLC19A2, HTN1, CSN1S2AP, CSN3, PRR27, CSN1S2BP, FDCSP, ODAM, MUC7, CD1A, CD1C, SELL, SELE, FMO4, TOP1P1,
AIM2, FAM47E, PLAT, PRRC2C, PDC, CABS1, FMO1, OPRPN, MOB1B, AP3M2, MYOC, SLC4A4, FMO2, F5, MIR4735, GRSF1, CFH, LOC401134, TECRL, DCDC2C, USP17L30, LOC100288392, USP17L21, USP17L28, USP17L22,
USP17L20, LOC650293, USP17L5, USP17L29, USP17L26, USP17L27, USP17L24, USP17L25, HMX1, USP17L19, USP17L17, USP17L15, USP17L13, USP17L12, USP17L11, USP17L10, USP17L18, FAM90A26, USP17L9P, USP17L6P, FRAS1, UAP1, LOC100506253, ODR4, SPTA1,
GORAB, SMR3A, AMTN, MAEA, AFAP1, MIR4654, NBPF15, SMR3B, JPT2, MIR3177, ENAM, CXCL13, JCHAIN, UTP3, RUFY3, OCLM, LOC645166, FCRLA, LOC100133461, MIR548AG1, PPIAL4E, PPIAL4F, FLJ37786, LCORL, UGT2A1,
NCAPG, AFAP1-AS1, UGT2A3, UBA6, UGT2B10, GNRHR, UBA6-DT, NPFFR2, UGT2A2, IFI16, SEPTIN11, CCNI, CCNG2, STAP1, CCDC190, CFHR3, TMPRSS11D, CHRNA6, ALDH9A1, HOOK3, CHRNB3, MMRN1, CFHR1, MAPK8IP3, MED28,
SPATA46, PDPK1, LOC100130872, CTBP1-DT, MIR556, SNCA-AS1, CD1E, CD1B, FAM184B, PARM1, SPRR4, OR6N1, LOC652276, UGT2B4, GC, LOC100131826, PPIAL4D, CRAMP1, FCRLB, CTBP1, LOC100507388, PLA2G4A, POMK, FNTA, TMPRSS11A,
HGSNAT, C1orf226, BTC, FCRL5, OR6P1, OR10X1, OR10Z1, DCAF16, SOWAHB, THAP1, LMF1, MIR378D1, POTEA, RNF170, LCE6A, LAP3, MIR4275, MIR4469, OR6N2, CD5L, CENPC, AMBN, SMCP, FAM167B, CEMP1,
MIR3178, CTBP1-AS, OR6K2, FCGR2B, THOP1, ATP6V0C, PYHIN1, CCNF, OR6K3, OR6K6, SLC27A3, INTS3, SH2D1B, LOC343052, IFT140, DRD5, LDB2, SPRR1A, TADA2B, AMDHD2, NTN3, TEDC2, TBC1D24, SORCS2, DUSP12,
FCRL4, CFHR5, UVSSA, ANKRD17, RGS5, OR6Y1, COX7B2, CRMP1, RGS4, IVL, TMPRSS11B, CFHR2, LOC100129931, GRPEL1, TBC1D14, FCRL1, CCDST, GPR78, C4orf50, SH3TC1, FCRL2, RGS12, LOC728040, BST1, SGTA,
TMPRSS11GP, AFM, LRPAP1, LCK, SLC39A3, FAM229A, HDAC1, MARCKSL1, TPSG1, RPTN, LOC100131107, TCHHL1, TCHH, PSAPL1, LOC389199, S100A11, HGFAC, RGS21, SLC34A2, TSSK3, TPSB2, ACOX3, CACNA1H, DOK7, TAPT1-AS1,
CPZ, TRMT44, UGT2B7, MIR4274, FLG2, KAT6A, TPSAB1, KHDC4, TPSD1, UGT2B28, UHMK1, SNORA80E, SCARNA4, RIT1, ABCA17P, CFAP184, JAKMIP1, NBPF14, RPL31P11, CRNN, OR10J5, CDC42SE1, YTHDC1, SYT11, APCS,
TAPT1, SLIT2-IT1, TMED11P, UGT2B15, FLJ35816, SPON2, LINC00955, LOC440704, TMPRSS11E, WDR1, FCGR3A, RNF212, TOLLIP, HSPA6, TMPRSS11F, SLC2A9, STK32B, AREG, SOX8, AFP, BSDC1, TOLLIP-DT, LOC550113, SYT14P1, FTLP10,
ALB, MUC5B, ADRA2C, ABLIM2, TMPRSS11BNL, MIR4798, MIR548I2, FCRL3, NOP14-AS1, LINC01085, EVC, ATCAY, NOP14, MIR637, DAPK3, CERS2, SMIM20, NMRK2, WFS1, PRR25, ZFR2, HTT, MSANTD1, PPP2R2C, OR10T2,
ANXA9, LOC285484, MED16, MTHFD2L, ZNF75A, SLIT2, ZNF518B, CLNK, UGT2B11, LINC01587, EEF2, SNORD37, MIR3138, ZBED11, C1orf56, TMEM204, TIGD7, OR10K1, OR10R2, MINDY1, BNIPL, PRUNE1, NUF2, MUC6, LINC00921,
FBXL5, MAP2K2, RGS18, SCNM1, TNFAIP8L2-SCNM1, LYSMD1, VPS72, TMOD4, TIPE2, ZNF263, MIR95, TMPRSS9, PIP5K1A, MSLN, QDPR, MSLNL, MIR662, GNG13, RPUSD1, CHTF18, GRK4, HTT-AS, EVC2, DOT1L, CC2D2A,
AP3D1, FGFBP2, CD38, GAK, CLRN2, IZUMO4, TSPAN4, RAB28, HTRA3, PIP5K1C, LINC01096, NKX3-2, POLR2L, LINC01097, HSP90AB2P, CHID1, LOC100131262, RASSF6, TMEM175, AP2A2, PROM1, SEL1L3, TIMM13, LMNB2, PRSS27,
TBC1D19, CACTIN, HMG20B, LOC391636, SLC75A1, ABCA3, KCNIP4, GBA3, SOD3, MOB3A, EPGN, GABRA2, STX18-AS1, CXCL2, GIPC3, TBXA2R, CACTIN-AS1, ITGA10, FAM86EP, UNKL, FGFBP1, GNPTG, TSR3, STX18, MLLT11,
JMJD8, WDR24, STUB1, FBXL16, RHOT2, LCE1A, MNDA, MATK, RHBDL1, GABRG1, R3HDM4, DIRAS1, OR10K2, COX18, ADD1, BAIAP3, CFHR4, ADGRA3, UBE2I, CXCL5, PPBPP2, CXCL3, FZR1, STK11, MFSD12,
DGKQ, DAZAP1, RPS15, APC2, PLK5, TEKTIP1, KCTD5, PCSK4, REEP6, ADAMTSL5, C19orf25, GAMT, PSMD4, PIAS4, C1QTNF8, ZBTB7A, RNPS1, LCE5A, CRCT1, STIM2, SSTR5, ZFYVE28, SEMA6C, SMIM19, SSTR5-AS1,
CCKAR, EME2, MRPS34, NME3, SPSB3, NDUFS7, IDUA, SLC26A1, FGFRL1, MUM1, MIR4717, MIR3677, MIR940, GABPB2, NUBP2, SRRM2-AS1, EREG, PLEKHJ1, MIR1227, CIAO3, CFAP99, CCDC78, GS52, METRN, HAGHL,
ANTKMT, CCDC149, NSG1, CIRBP, CIRBP-AS1, ARID3A, GABRA4, CD151, GPX4, ATP5F1D, MIDN, CBARP, MEX3D, MBD3, FLJ36777, UQCR11, LOC100505912, GABRB1, CYTL1, PPARGC1A, LCE1B, TCF3, FAM53A, MIR572, FLJ42627,
SBNO2, KISS1R, ANKRD35, CPEB2, BCL9, ECI1, KIAA0232, WDR90, KPRP, DHX15, MIR573, S100A10, BTBD2, CSNK1G2, CRIPAK, ACP6, MAN2B2, MKNK2, LOC100130285, LOC100287175, MCRIP2, OR1F1, FAM174C, METTL26, LOC100132057,
LINC01138, NSD2, RNF4, SCARNA22, TNIP2, FAM193A, DOHH, CXCL1, PF4V1, LORICRIN, LETM1, MEFV, CFD, ELANE, ZBTB49, LYAR, TMEM128, RAX2, MTMR9LP, KCNIP4-IT1, CPLX1, SPPL2B, IGFALS, BOD1L1, LOC100129917,
OTOP1, KLF16, LOC100507054, OR2C1, EFNA2, CPEB2-DT, RBPJ, UQCC4, JSRP1, AMH, MIR4321, SF3A2, MIR5091, SRRM2, LGI2, SH3BP2, MXD4, HAUS3, MIR4800, DECR2, GJA5, PCGF3, PHOX2B, MOB2, PRTN3,
ZNF554, ZNF555, AXIN1, CRACR2B, SLX4, DEFB131A, MIR218-1, PTBP1, PEAK3, KCTD8, MSX1, SEPSECS-DT, LOC93622, POU5F1P4, TELO2, LSM7, HRNR, LOC100134368, BEND4, CREB3L3, LCE1F, LCE1D, LCE1E, LCE1C, PIAS3,
MUC2, OR1F2P, GON4L, NUDT17, ZNF200, DAP3, TLE2, WFIKKN1, MSTO2P, KDM4B, GADD45B, CCDC154, YY1AP1, KPLCE, LCE4A, MSTO1, PDE6B, MRFAP1, NELFA, ATP5ME, MYL5, SLC49A3, CSNK1G2-AS1, RAB40C, MIR4745,
ASPNAT, MIR943, TJP3, PRR9, CEP135, RGS11, PPBP, PF4, ABCA7, SLC30A9, DCAF4L1, ASH1L, ARL9, POLR2E, ARHGAP45, CXCL6, WDR18, TMEM33, LCE2A, AZU1, MIR3187, PLPPR3, MIR3180-5, MIR4516, FAM234A,
ATP8A1, ANAPC4, CXCL8, POLN, APBA3, ABHD17A, MRPL54, LOC100129831, LINGO3, GJA8, MIR5087, LCE2C, LCE2B, LCE2D, NME4, PKD1, RAB11FIP3, CASKIN1, ZNF556, SRP72, E4F1, LOC344967, PALM, PPAT, PAICS,
AASDH, N4BP2, SIRT6, ARHGEF2, LCE3E, RPLP2, SNORA52, PNPLA2, DNASE1L2, PIK3C2B, RNF126, SNORD60, SNHG19, TRAF7, RAB26, PIDD1, IFT38, LOC100506518, LOC171391, GRXCR1, CEND1, SLC25A22, SHISA3, NLRC3, FLYWCH1,
NCLN, PDIA2, ARHGDIG, TMIGD2, FSD1, ATF6, BRSK2, STAP2, CD81, ADAT3, SCAMP4, TSSC4, MISP, SEPSECS, SHD, ABCA11P, MIR1225, MIR5587, LINC00235, ERVMER34-1, MIR571, HS3ST1, HAGH, TSC2, ZNF721,
PI4K2B, ZNF77, MIR190B, CTSD, ZNF57, C16orf90, MPND, MLST8, ASH1L-AS1, HCFC1R1, LOC100128770, BICDL2, THOC6, TPM3, TLE6, REXO1, PGM2, PGAP6, TRPM5, ZNF141, PGP, LOC100288123, CAPN15, PIGG, FAHD1,
NICOL1, GATD1, SCFD2, BRICD5, FLYWCH2, LIMCH1, C1QTNF7, GPHRB, LOC284561, NBPF9, IFITM10, PTX4, PRSS57, FSTL3, LOC100506827, SMIM24, LINC01618, MTRNR2L4, ZNF174, ZSCAN32, ANKRD24, LCE3A, LCE3D, LCE3B, LCE3C,
GREP1, PAQR4, PKMYT1, KREMEN2, LUC7L, ZNF718, CLDN9, MAST4, ZNF876P, TMEM259, MIR4449, SNORA26, DANCR, SH3GL1, ZNF732, TBC1D1, GRIN3B, PIGQ, FGFR3, ZCCHC4, HCN2, KRTAP5-5, MIR1909, CNN2, FAM99A,
ZBTB8B, RASL11B, NTHL1, MRPL28, ZSCAN10, PLEKHO1, MMP25, NHERF2, SCT, FGF22, POLR3C, TLE5, TNFRSF12A, NHLRC4, SPMAP2L, DUSP8, KRTAP5-1, TALDO1, ELOB, PRSS33, PACRGL, LOC100507419, ZNF213, ZNF205-AS1, ZNF205,
ZNF213-AS1, KRTAP5-4, POLRMT, HTR1A, ARAP2, EXOC1, PRSS22, FCGR2C, RBM47, TSPAN32, ZNF597, MIR4802, CRACD, ERVK13-1, RELL1, KRTAP5-AS1, DEAF1, PDS5A, CDC34, GZMM, MIR4746, CHAF1A, UBXN6, HBA1, HBQ1,
EPS8L2, CLDN6, SLBP, EBI3, TMEM129, TMEM80, SETDB1, MEIOB, CRTC2, DENND4B, CELF5, PRR35, ATP8B3, CORIN, RHOH, BSG, PRSS30P, TRAP1, F13B, SCGB1C1, LOC653486, RIC8A, CIMAP1A, LOC100134822, LINC01001,
BET1L, CD180, NAA60, USP46-DT, USP46, FIP1L1, MAST4-AS1, S1PR4, CUX2, VPS45, MIR3176, COMMD8, DNASE1, ZNF595, PRSS21, PRSS41, GNA11, IL32, APBB2, HOPX, GNPDA2, C11orf21, GNG7, SIRT3, DRD4,
MRFAP1L1, BLOC1S4, S100P, DTHD1, YIPF7, CASP16P, GUF1, LELP1, LOC100506504, LOC644145, ANP32E, CA14, APH1A, LRRC66, TMEM240, SPRED2, SPATA18, SGCB, SLC39A1, FAAP20, C1orf54, ASCL2, SSU72, ONECUT3, HS3ST6,
HBM, ATAD3A, CIART, HBA2, LINC00254, ATAD3B, RNF151, LOC100505727, GFER, TBL3, NOXO1, LRRC3, ZNF598, NPW, SYNGR3, SNORA64, SNHG9, MSRB1, SNORA10, RPL3L, SNORA78, RPS2, NDUFB10, NFXL1, CNGA1,
YJU2, NWD2, KDM5B, RAB13, JTB, CREB3L4, NFIC, RPS27, MIER2, PDCL2, THEM4, OCIAD2, TPGS1, PIK3R1, UCHL1, PGCKA1, NSUN7, PRKCZ, KRTAP5-3, TACC3, KRTAP5-2, SPMAP2, GNA15, CFAP74, LOC100508631,
KRTAP5-6, CIMAP1D, SREK1, SHC2, SPRR3, GABRD, CHRNA9, CWH43, ATAD3C, MRPS21, PTTG2, LRRC3-DT, MIR1255B1, RFC1, ATP10D, ZAR1, SLC10A4, PDE4D, RNF180, FRYL, NMU, HBZ, HDGFL2, C2CD4C, ERBIN,
MPG, ZG16B, TSPEAR-AS2, TMEM52, LSP1, CALML6, IGFBP7-AS1, KLF3-AS1, CLOCK, SPINK2, RHBDF1, MADCAM1, SYT8, NPRL3, H19, MIR675, MRPL23-AS1, TNNI2, AURKAIP1, LOC148413, MRPL20, CCNL2, INTS11, DPP9-AS1, MXRA8,
LINC00624, RNF115, VWA1, ANKRD65, TMEM278, KLHL5, FAM99B, LOC100505570, MIR4298, PLIN4, MRPL23, TMEM156, TMEM165, SMIM14, WDR19, SKI, TP53I11, FNDC10, DVL1, NIPAL1, OCIAD1, UGDH-AS1, MIB2, MIR5591, SNRNP25,
DPP9, MYOD1, FAM114A1, MYDGF, TLR10, TLR1, TLR6, MIR574, SGTB, SRD5A3-AS1, TRPM2, CWC27, LOC100506486, SH2B3, MMP23B, ACAP3, B4GALNT4, KCNQ1, KLF3, TSPAN18, LNX1, ECM1, FALEC, TARS2, PSMD13,
PUSL1, TNNT3, RGS7BP, TAS1R3, CPTP, MIR4801, LOC401127, RRP1B, CDK11A, IGFBP7, PDZK1, CD160, POLR3K, TIPE1, GPHRA, KDR, UBE2J2, RNVU1-7, NBPF11, UHRF1, SCNN1D, UBE2K, KIT, ANO5, KLB,
B3GALT6, PLCH2, SLAIN2, MIR582, KCNC1, LNX1-AS1, SLC35E2A, MMP23A, IPO11, SLC30A5, UGDH, NUP210L, SLC67A1-AS, MIR4747, FLJ46010, RPL9, SHISAL2B, SRD5A3, REST, TRAPPC13, SREK1IP1, LRRC70, LOC100303749, CDKN1C, DIMT1,
KCNQ1DN, SAMD11, NLRP6, TXK, SERGEF, CCNB1, TRIM23, PHLDA2, DDX51, NADK, PRPF3, NOC4L, SLC67A1, CLDN14, PPWD1, LIAS, SDF4, MIR7-3, MIR7-3HG, CENPK, EP400P1, PHETA1, C1QTNF12, NAP1L4, GNB1,
FEM1A, CCDC125, POLE, TICAM1, CENPH, CDK7, KGD4, NOC2L, CDK11B, GLT1D1, ARRDC5, PGGHG, ADAMTS6, PDXK, TAF9, TTC21B-AS1, TTC21B, LOC100287934, LOC100132287, OR4F29, FAM87B, WASH7P, LOC100288069, MTND2P28, LOC100133331,
LOC729737, OR4F16, OR4F5, DDX11L1, MIR1302-2, LOC100653296, FAM138A, PART1, LOC100506124, TEC, RAD17, MRGPRG, PLEKHN1, MRGPRG-AS1, PLIN5, LRG1, RPL21P44, ADAMTSL4, MIR4257, SEMA6B, OSBPL5, NOA1, POLR2B, AGPAT3, CHRNA10,
SCN2A, HSF2BP, OTOG, LNX1-AS2, ATXN2, CHAF1B, SLC35E2B, KIF2A, SNORA54, KLHL17, NLN, ENSA, RIMBP2, CFAP410, LOC100126784, SPRR1B, LINC00507
